Organism: Homo sapiens
Source: Harmonizome dataset DisGeNET Gene-Disease Associations
Set type: disease
Association: gene-disease associations curated from genetic association studies
Measurement: genetic association by data aggregation from genome-wide association and other genetic association studies

Genes (66):
- ACTB (actin beta)
- AKT1 (AKT serine/threonine kinase 1)
- ALK (ALK receptor tyrosine kinase)
- BUB1B (BUB1 mitotic checkpoint serine/threonine kinase B)
- CAV1 (caveolin 1)
- CBL (Cbl proto-oncogene)
- CD163 (CD163 molecule)
- CDKN1C (cyclin dependent kinase inhibitor 1C)
- CIB2 (calcium and integrin binding family member 2)
- COL11A2 (collagen type XI alpha 2 chain)
- DES (desmin)
- DICER1 (dicer 1, ribonuclease III)
- DMD (dystrophin)
- DUX4 (double homeobox 4)
- EDIL3 (EGF like and discoidin domains 3)
- EGFR (epidermal growth factor receptor)
- EIF3K (eukaryotic translation initiation factor 3 subunit K)
- ERBB2 (erb-b2 receptor tyrosine kinase 2)
- ETV6 (ETS variant transcription factor 6)
- EWSR1 (EWS RNA binding protein 1)
- FGFR4 (fibroblast growth factor receptor 4)
- FOXO1 (forkhead box O1)
- GLI1 (GLI family zinc finger 1)
- HEY1 (hes related family bHLH transcription factor with YRPW motif 1)
- HPSE (heparanase)
- HRAS (HRas proto-oncogene, GTPase)
- IARS1 (isoleucyl-tRNA synthetase 1)
- ICAM1 (intercellular adhesion molecule 1)
- IGF2 (insulin like growth factor 2)
- KIDINS220 (kinase D interacting substrate 220)
- KRAS (KRas proto-oncogene, GTPase)
- MDM2 (MDM2 proto-oncogene)
- MEF2C (myocyte enhancer factor 2C)
- MTOR (mechanistic target of rapamycin kinase)
- MYCN (MYCN proto-oncogene, bHLH transcription factor)
- MYOD1 (myogenic differentiation 1)
- MYOG (myogenin)
- NCOA2 (nuclear receptor coactivator 2)
- NELL1 (neural EGFL like 1)
- NOTCH1 (notch receptor 1)
- NR0B1 (nuclear receptor subfamily 0 group B member 1)
- NRAS (NRAS proto-oncogene, GTPase)
- PARP1 (poly(ADP-ribose) polymerase 1)
- PAX3 (paired box 3)
- PAX7 (paired box 7)
- PIK3CA (phosphatidylinositol-4,5-bisphosphate 3-kinase catalytic subunit alpha)
- PIK3CB (phosphatidylinositol-4,5-bisphosphate 3-kinase catalytic subunit beta)
- PIK3CD (phosphatidylinositol-4,5-bisphosphate 3-kinase catalytic subunit delta)
- PIK3CG (phosphatidylinositol-4,5-bisphosphate 3-kinase catalytic subunit gamma)
- PROM1 (prominin 1)
- PTCH1 (patched 1)
- PTEN (phosphatase and tensin homolog)
- SGCA (sarcoglycan alpha)
- SMAD4 (SMAD family member 4)
- SNAI1 (snail family transcriptional repressor 1)
- SOS1 (SOS Ras/Rac guanine nucleotide exchange factor 1)
- SUFU (SUFU negative regulator of hedgehog signaling)
- SUV39H1 (SUV39H1 histone lysine methyltransferase)
- TAFAZZIN (tafazzin, phospholipid-lysophospholipid transacylase)
- TGFB1 (transforming growth factor beta 1)
- TH (tyrosine hydroxylase)
- TP53 (tumor protein p53)
- VEGFA (vascular endothelial growth factor A)
- WWTR1 (WW domain containing transcription regulator 1)
- YAP1 (Yes1 associated transcriptional regulator)
- YBX1 (Y-box binding protein 1)

Gene set: Childhood Embryonal Rhabdomyosarcoma
Link: https://www.disgenet.org/browser/0/1/0/C0279612
